Mterf4
Mus musculus, miEAA, miRTarBase mature

microRNAs (4):
mmu-miR-425-5p mmu-miR-878-3p mmu-miR-489-3p mmu-miR-3086-5p
